Organism: Mus musculus
Source: Mouse Genome Informatics, Mammalian Phenotype annotations of single-gene genotypes

Genes whose perturbation gives this phenotype (16):
- Sostdc1 (sclerostin domain containing 1): Sostdc1<tm1Snd>/Sostdc1<tm1Snd> PMID:24789067
- Pbx1 (pre B cell leukemia homeobox 1): Pbx1<tm1Mlc>/Pbx1<tm1Mlc> PMID:11566859
- Gpc6 (glypican 6): Gpc6<tm1Lex>/Gpc6<tm1Lex> PMID:28696225
- Nudt7 (nudix hydrolase 7): Nudt7<em1Ejj>/Nudt7<em1Ejj> PMID:30143643
- Comp (cartilage oligomeric matrix protein): Comp<tm1Mbri>/Comp<tm1Mbri> PMID:17588960; Comp<tm1Mbri>/Comp<+> PMID:17588960
- Ihh (Indian hedgehog): Ihh<tm1Amc>/Ihh<tm1Amc> PMID:11748145
- Matn3 (matrilin 3): Matn3<tm1Mbri>/Matn3<tm1Mbri> PMID:17517694
- Shh (sonic hedgehog signaling molecule): Shh<Dsh>/Shh<+> PMID:15841179
- Col2a1 (collagen, type II, alpha 1): Col2a1<tm1(SOX9)Crm>/Col2a1<+> PMID:15132997
- Pthlh (parathyroid hormone-like peptide): Pthlh<tm2Ack>/Pthlh<tm2Ack> PMID:19091948
- Hspg2 (perlecan (heparan sulfate proteoglycan 2)): Hspg2<tm1Nid>/Hspg2<tm1Nid> PMID:10545953
- Fgfr3 (fibroblast growth factor receptor 3): Fgfr3<tm3.1Cxd>/Fgfr3<tm3.1Cxd> PMID:10587515; Fgfr3<tm1.1(FGFR3*)Ytc>/Fgfr3<tm1.1(FGFR3*)Ytc> PMID:28230213; Fgfr3<tm1.1(FGFR3*)Ytc>/Fgfr3<+> PMID:28230213
- Kdm6b (KDM1 lysine (K)-specific demethylase 6B): Kdm6b<tm1.1Cdcn>/Kdm6b<tm1.1Cdcn> PMID:25587042
- Tns3 (tensin 3): Tns3<Gt(XK294)Byg>/Tns3<Gt(XK294)Byg> PMID:15733665
- Wdr4 (WD repeat domain 4): Wdr4<em1Bcgen>/Wdr4<em1Bcgen> PMID:39255038
- Scube2 (signal peptide, CUB domain, EGF-like 2): Scube2<tm1.1Rbya>/Scube2<tm1.1Rbya> PMID:25639508

Phenotype: decreased chondrocyte proliferation
decreased amount of multiplication or reproduction of chondrocytes by cell division, resulting in the reduction of their population
Identifier: MP:0014101
Synonyms: decreased cartilage cell proliferation; decreased chondrocyte cell proliferation
Parent terms: is a decreased cell proliferation; is a abnormal chondrocyte proliferation
